# Dysphonia

Organism: Rattus norvegicus
Source: Rat Genome Database disease ontology annotations
Evidence codes: ISO sequence orthology

Difficulty and/or pain in PHONATION or speaking.

Genes annotated directly (6):
- Als2 (alsin Rho guanine nucleotide exchange factor ALS2): ISO from ClinVar
- Cacna1a (calcium voltage-gated channel subunit alpha1 A): ISO from ClinVar PMID:25741868
- Irf2bpl (interferon regulatory factor 2 binding protein-like): ISO from ClinVar PMID:25741868
- Myh7 (myosin heavy chain 7): ISO from ClinVar PMID:20474083
- Neb (nebulin): ISO from ClinVar PMID:24033266
- Twnk (twinkle mtDNA helicase): ISO from ClinVar PMID:11431692

Identifier: DOID:9006178
Synonyms: Hyperkinetic Dysphonia; Neurologic Adducter Spastic Dysphonia; Organic Tremor Dysphonia; Phonation Disorder; Phonation Disorders; Spastic Dysphonia
Parent terms: is a Voice Disorders
